# regulation of cellular response to alkaline pH

Organism: Arabidopsis thaliana
Source: Gene Ontology annotations
Aspect: biological process
Evidence codes: IMP mutant phenotype

Any process that modulates the frequency, rate or extent of cellular response to alkalinity.

Genes annotated directly (2):
- AT1G20110 (RING/FYVE/PHD zinc finger superfamily protein): involved in, IMP PMID:36582637
- JAZ1 (jasmonate-zim-domain protein 1): involved in, IMP PMID:25375909

Identifier: GO:1900067
Synonyms: regulation of cellular response to basic pH
Parent terms: is a regulation of response to stimulus; is a regulation of cellular process
Regulates: regulates cellular response to alkaline pH
